Organism: Mus musculus
Source: miEAA, GO Annotations indirect mature

microRNAs (37):
mmu-miR-105, mmu-miR-106a-5p, mmu-miR-106b-5p, mmu-miR-1192, mmu-miR-139-3p, mmu-miR-17-5p, mmu-miR-1933-3p, mmu-miR-194-5p, mmu-miR-1969, mmu-miR-20a-5p, mmu-miR-20b-5p, mmu-miR-223-3p, mmu-miR-24-3p, mmu-miR-26a-5p, mmu-miR-27b-3p, mmu-miR-3074-2-3p, mmu-miR-324-3p, mmu-miR-327, mmu-miR-329-3p, mmu-miR-339-3p, mmu-miR-362-3p, mmu-miR-3967, mmu-miR-431-5p, mmu-miR-466d-5p, mmu-miR-466i-3p,
mmu-miR-466i-5p, mmu-miR-466k, mmu-miR-466l-5p, mmu-miR-495-3p, mmu-miR-5101, mmu-miR-5121, mmu-miR-669e-5p, mmu-miR-677-5p, mmu-miR-706, mmu-miR-743a-3p, mmu-miR-743b-3p, mmu-miR-93-5p

microRNA set: sympathetic neuron axon guidance (GO:0097492)
